Ro 41-1049 hydrochloride
Homo sapiens, Probes & Drugs

Targets (6):
- CHRM1 (cholinergic receptor muscarinic 1): biochemical pActivity 5.2
- CYP1A2 (cytochrome P450 family 1 subfamily A member 2): biochemical pActivity 5.0
- CYP3A4 (cytochrome P450 family 3 subfamily A member 4): biochemical pActivity 4.5
- LMNA (lamin A/C): biochemical pActivity 8.2
- PMP22 (peripheral myelin protein 22): biochemical pActivity 4.07
- THPO (thrombopoietin): biochemical pActivity 4.7
